VACTERL association
Xenopus tropicalis, Alliance of Genome Resources disease annotations

A syndrome that is characterized by the presence of at least three of the following: vertebral defects, anal atresia, cardiac defects, tracheo-esophageal fistula, renal anomalies, and limb abnormalities.

Identifier: DOID:14679
Synonyms: VACTEL association; VACTERL/VATER association; VACTERL Syndrome; VATER Association; Vertebral Anal Tracheoesophageal Esophageal Radial anomalies; vertebral defects, anal atresia, tracheoesophageal fistula with esophageal atresia, and radial dysplasia
Parent terms: is a imperforate anus; is a congenital heart disease; is a syndrome; is a Congenital Limb Deformities; is a Tracheoesophageal Fistula
Child terms with annotated genes: X-linked VACTERL association (1)
Evidence codes: IEA electronic annotation

Associated genes (8):
- cplane2 (ciliogenesis and planar polarity effector 2): implicated via orthology, IEA based on Cplane2 (Mmu)
- dync2h1 (dynein, cytoplasmic 2, heavy chain 1): implicated via orthology, IEA based on Dync2h1 (Mmu)
- fn1 (fibronectin 1): marker via orthology, IEA based on Fn1 (Rno)
- ift172 (intraflagellar transport 172): implicated via orthology, IEA based on Ift172 (Mmu)
- pcsk5 (proprotein convertase subtilisin/kexin type 5): implicated via orthology, IEA based on Pcsk5 (Mmu)
- qsox1 (quiescin sulfhydryl oxidase 1): implicated via orthology, IEA based on Qsox1 (Mmu)
- shh (sonic hedgehog): marker via orthology, IEA based on Shh (Rno)
- tbc1d32 (TBC1 domain family member 32): implicated via orthology, IEA based on Tbc1d32 (Mmu)

Further genes annotated to more specific terms (1):
- zic3 (Zic family member 3)
